Phenotype: pseudohyphal growth: increased
Species: Saccharomyces cerevisiae S288C
Database: Saccharomyces Genome Database phenotype annotations
Description: Growth in a pattern that occurs in conditions of nitrogen limitation and abundant fermentable carbon source. Cells become elongated, switch to a unipolar budding pattern, remain physically attached to each other, and invade the growth substrate.
Child terms with annotated genes: pseudohyphal growth: increased (3',5'-cyclic AMP | ammonium sulfate) (1)

Genes whose perturbation gives this phenotype (41):
- SFG1 (Sfg1p): overexpression, homozygous diploid, nitrogen starved (SLAD) or nitrogen rich medium, enhanced superficial pseudohyphal growth, easily removed by washing PMID:16289536
- VIP1 (inositol polyphosphate kinase VIP1): null, homozygous diploid, low nitrogen (SLAD), elevated surface pseudohyphal filamentation relative to wt on low nitrogen SLAD media PMID:29939992; reduction of function, homozygous diploid, low nitrogen (SLAD), increased surface pseudohyphal filamentation relative to wt on low nitrogen SLAD media in the kinase PMID:29939992
- SNF1 (AMP-activated serine/threonine-protein kinase catalytic subunit SNF1): activation, homozygous diploid, elevated nitrogen levels, supports pseudohyphal growth in the presence of nitrogen levels increased 10-fold relative to those  PMID:16980405
- MUM2 (Mum2p): null, homozygous diploid, bud hyper-elongation and formation of hyper-filamentous colonies (SLAD media) using a return to grow PMID:22685417
- SIW14 (putative tyrosine protein phosphatase SIW14): null, homozygous diploid, low nitrogen (SLAD), exaggerated surface-spread pseudohyphal filamentation relative to wt on low nitrogen SLAD media PMID:29939992
- MBP1 (transcription factor MBP1): null, homozygous diploid, YPD, increased invasive pseudohyphal growth on YPD; become long and grow as chains of cells in a filament PMID:34346754
- SMT3 (SUMO family protein SMT3): dominant negative, homozygous diploid PMID:20543865
- HMS1 (Hms1p): null, homozygous diploid, SLAD medium PMID:9832522
- CDC65 (tRNA-Gln): reduction of function, homozygous diploid, form pseudohyphal chains in both liquid YPD complete medium and liquid SLAD nitrogen-depleted medium PMID:23146061
- UPC2 (Upc2p): overexpression, homozygous diploid, nitrogen starvation medium (SLAD) PMID:26448198
- PHD1 (Phd1p): overexpression, classical genetics PMID:8114741; overexpression, homozygous diploid, SLAD medium, enhanced invasive and superficial pseudohyphal growth; invasive growth is slightly dominant PMID:16289536
- OSH3 (oxysterol-binding protein related protein OSH3): overexpression, homozygous diploid, nitrogen starvation medium (SLAD) PMID:12054531; null, homozygous diploid, nitrogen starvation medium (SLAD) PMID:17082746
- HSL7 (protein arginine N-methyltransferase): null, homozygous diploid, nitrogen rich medium (SLAD with 5 mM NH4SO4), form pseudohyphae on nitrogen-rich medium PMID:10411908; null, homozygous diploid, nitrogen starvation medium (SLAD) PMID:10411908
- KCS1 (inositol polyphosphate kinase KCS1): overexpression, homozygous diploid, low nitrogen (SLAD), elevated surface-spread pseudohyphal filamentation relative to wt on low nitrogen SLAD media; hyperf PMID:29939992
- HMT1 (protein-arginine omega-N methyltransferase HMT1): overexpression, homozygous diploid, nitrogen starvation medium (SLAD), strong increase in pseudohyphal upon nitrogen starvation PMID:37958899
- SLZ1 (Slz1p): null, homozygous diploid, bud hyper-elongation and formation of hyper-filamentous colonies (SLAD media) using a return to grow PMID:22685417
- IRA1 (GTPase-activating protein IRA1): unspecified, homozygous diploid PMID:16793550
- STE12 (homeodomain family transcription factor STE12): overexpression, homozygous diploid PMID:8259520
- HSL1 (protein kinase HSL1): null, homozygous diploid PMID:8395007
- CHS2 (chitin synthase CHS2): overexpression, classical genetics, nitrogen limiting, increased pseudohyphal growth relative to wt in nitrogen-limiting media PMID:39245192
- IPK1 (inositol pentakisphosphate 2-kinase): null, homozygous diploid, low nitrogen (SLAD), elevated surface pseudohyphal filamentation relative to wt on low nitrogen SLAD media PMID:29939992
- CLN3 (cyclin CLN3): null, homozygous diploid, nitrogen starvation medium (SLAD), enhanced filament production; generates longer cells and better filaments than wt PMID:10581264
- SAC3 (Sac3p): overexpression, homozygous diploid, nitrogen starvation medium (SLAD), increased pseudohyphal upon nitrogen starvation PMID:37958899
- TLD1 (triglyceride-associated lipolysis regulator TLD1): overexpression, classical genetics, nitrogen-limiting, forms pseudohyphae compared to wt where pseudohyphae formation is negligible PMID:34482605; overexpression, classical genetics, nitrogen limiting, increased pseudohyphal growth relative to wt in nitrogen-limiting media PMID:39245192
- HMS2 (Hms2p): null, homozygous diploid, SLAD medium PMID:9832522
- DSE2 (Dse2p): null, homozygous diploid, SLAD medium PMID:11309124
- IME4 (mRNA (N6-adenosine)-methyltransferase): null, homozygous diploid, bud hyper-elongation and formation of hyper-filamentous colonies (SLAD media) using a return to grow PMID:22685417
- ECM22 (Ecm22p): overexpression, homozygous diploid, nitrogen starvation medium (SLAD) PMID:26448198
- STE11 (mitogen-activated protein kinase kinase kinase STE11): activation, heterozygous diploid PMID:8259520
- GPB1 (Gpb1p): null, homozygous diploid, SLAD medium PMID:12150916
- GPA2 (guanine nucleotide-binding protein subunit alpha): activation, homozygous diploid, SLAD medium PMID:9384580
- MSN1 (Msn1p): null, homozygous diploid, SLAD medium PMID:9832522; overexpression, classical genetics PMID:8114741
- FLO8 (pseudo): overexpression, classical genetics PMID:8114741; overexpression, homozygous diploid, expression of wt FLO8 allele from sigma1278b results in occasional pseudohyphae, which is further en PMID:22124158
- NDD1 (Ndd1p): unspecified, classical genetics, hyphal-like growth; more than 90% PMID:17122856
- RAS2 (Ras family GTPase RAS2): activation, heterozygous diploid, nitrogen starvation (SPHD), greatly enhanced pseudohyphal growth PMID:1547504
- REG1 (protein phosphatase regulator REG1): null, homozygous diploid, mutants formed filaments under nonpermissive condiditons PMID:16980405
- RPB7 (DNA-directed RNA polymerase II subunit RPB7): overexpression, classical genetics, low nitrogen medium (SLAHGR), cell elongation and adaptation of a unipolar budding pattern are enhanced PMID:7579693
- CTK1 (cyclin-dependent serine/threonine protein kinase CTK1): overexpression, homozygous diploid, nitrogen starvation medium (SLAD), increase in pseudohyphal upon nitrogen starvation PMID:37958899
- GPB2 (Gpb2p): null, homozygous diploid, SLAD medium PMID:12150916
- SHR3 (Shr3p): null, homozygous diploid, nitrogen starvation (SPHD), more uniform, prolific and extended transition to pseudohyphal growth (PG); more extensive and exagg PMID:1547504
- ELM1 (serine/threonine protein kinase ELM1): null, homozygous diploid PMID:8395007

Further genes annotated to more specific terms (1):
PDE2
